Fukomys darlingi: curated Gene Ontology annotations
Source: UniProt-GOA
Evidence codes: ISS sequence or structural similarity

mitochondrial inner membrane (cellular component, GO:0005743)
- MT-CYB (Cytochrome b): located in, ISS
